Organism: Homo sapiens
Source: Harmonizome dataset DISEASES Text-mining Gene-Disease Association Evidence Scores
Set type: disease
Association: gene-disease associations from automated text-mining of biomedical literature
Measurement: association by text-mining

Genes (2930):
TP53 EGFR HRAS ERBB2 KRAS CDH1 NRAS KRT7 KRT20 CDKN2A KLK3 PCNA ENO2 CCND1 MUC2 ZNF135 ESR1 ACP3 CDX2 PGR MUC1 CHGA NKX2-1 PTGS2 SYP
KRT5 SMUG1 MLH1 CD44 MUC5B AFP CALCA PDPN MUC6 MMP2 AKT1 PTEN MMP9 TG BAX MSH2 BIRC5 FHIT KRT19 PIK3CA KRT8 KRT14 APOLD1 VEGFC TYMS
CD34 CASP3 MKI67 ALK SMAD4 VEGFA AR MET GAST CDKN1A PIP CA9 TGFB1 ALPG ALPP ALPL PTGER4 CALB2 FN1 CTNNB1 MMP7 AMACR IL2 GSTP1 SST
SERPINB3 NCAM1 BCL2 NAPSA MIB1 GSTA1 MDM2 GSTA2 GSTA3 GSTA4 CD86 PLAU TYMP GRP MTOR EML4 CD6 HBA1 HBA2 EPCAM STAT3 PTHLH RET TERT IVL
BRCA1 HIF1A SLC2A1 GP5 GSTM1 MAML2 SRC CD4 RASSF1 PAX8 NUTM1 TBX1 TGFBR2 ERBB3 TAS1R3 CD68 MSH6 POMC CCNB1 ALB ATP12A MUC4 ANXA5 TIMP2 CNN1
ATP4A B3GAT1 CYP1A1 LGALS3 F8 FSCN1 FASLG MMP1 CRTC1 TNC CDKN1B FGF2 BCL2L1 GNRH1 ERCC1 DNTT JUN MMP8 CDH2 CLDN4 S100A4 GSTT4 GSTT1 FUT4 MYC
TNF IGF1R WT1 TAGLN BRCA2 PTH DPYD SERPINB1 KRT18 TIMP1 ISL1 MIR21 CDK4 CASP8 NOTCH1 CTSB SOX2 XRCC1 CTSD BSG KLK7 ARID1A RB1 CLDN7 FSCN3
CTTN SFN ODC1 ABCB1 GP6 CEACAM6 RUNX3 SCN10A UMPS UPK3A MMP14 FSCN2 FOS STK11 BMI1 PROM1 IL6 ZHX2 CLDN3 HLA-A IFNA1 SDC1 CDK2 LYZ IGF2
ERBB4 TNFSF10 FGFR3 ESR2 HLA-B PLG TIMP3 MSLN DNMT3B SOD2 TFF1 MCM7 CD79A IGF1 PMS2 S100A2 APP APC DAPK1 ANXA1 TAP1 CD82 REEP5 ANKRD11 KRT4
MCM2 CXCL12 GPC3 HGF IFNA2 SKP2 CSF2 CAT CLDN1 SMAD2 FLT1 KRT13 ERCC2 PARP1 FGFR2 EBAG9 SPP1 MMP11 KDR GAPDH CD24 PTCH1 FGF1 DNMT1 FGFR1
GGT2P THBD S100P NR4A1 RARB PTPRC TOP1 UPK2 S100A9 TF EIF3A GGT1 ICAM1 NBL1 CXCL8 EZR CASP9 FOXP3 FOXO4 MMP3 KRT17 BRD4 KITLG CXCL14 MFGE8
FOLH1 AREG HSPA4 HLA-C TICAM2 HPD CTSL IGFBP3 NAA10 ACTG1 TFF3 H3-3B H3-3A PYM1 HPSE IL1B ACTB TGFBR1 FGF4 ANXA2 CLEC2A ZEB1 PDLIM7 H3-7 EZH2
ABCC3 NMU F2 PAX2 ABCG2 CEACAM1 ETS1 HNF4A MYCL CDX1 MLANA CAV1 ALDH2 CYP2E1 CYLD THBS1 DCC CDC25B MAGEA3 ADH1B PSCA CEACAM5 ROS1 INS NME2
EIF2AK3 SUMF2 PDCD4 LGALS1 RAC1 KRT15 CLDN18 MSH3 GPX1 KRT10 EIF4E ITGA2 LCK H2AX NFIB FLT4 HDAC9 SLC7A5 RAC3 LGALS7 SRY CTNND1 PIDD1 AVP ATM
GPX4 MIR31 HMGA2 CSH2 TSPO HPGDS PXN CDK6 DSC2 IGHV3-30 S100A7 IL1A RNASEH2A CSH1 CDH13 MTA1 TFRC GPX5 PLCE1 CDH17 MMP13 LOX ASPH EPHA2 MIR100
DAP IRX2 CDC42 SHH FTH1 CRP FTL PDYN CSN1S1 GLE1 CYP1B1 TFF2 FGFBP1 GLI1 HSP90AA1 KIF5B XIAP FASN B2M TFE3 TMEM11 GCG DSG3 OGG1 CTSS
PLK1 ING1 CSTA JUP SRSF1 MYB DHFR NFKBIA CDK1 PTGS1 NBPF10 S100A8 SCGB1A1 ASCL1 IFNA17 EIF4EBP1 CDC25C S100A6 LYVE1 NTS SPRR3 MNX1 MEA1 FOLR1 CCKBR
CCK TNS1 PPY ZNF77 CCR7 NANOG BIRC2 FGF7 IFNA21 SMAD3 MTHFR FADD TMPRSS2 TP63 ID1 ALKBH3 RELA NME1-NME2 SERTAD3 BRD3 GKN2 ITGA6 UCA1 MIR203A GZMB
YES1 LAP3 PPIG SPARC LAMB2 AGR2 RPS6KB1 LTF CHFR GATA3 TWIST1 SFRP1 LALBA MAGEA1 TPBG TGFB2 ENG CCNE1 NQO1 XRCC3 BECN1 CADM1 MMP10 HPR GFAP
B4GALT5 WWOX MAPK3 AXIN1 PTPN11 CD27 WNT5A STAT1 MSN PDGFRA BIRC3 CD9 AURKA RRM1 COL18A1 PTER ACCS GUSB HP F3 ELP1 XPC ELAVL1 PCSK9 VIM
NES CCN1 SERPINB4 ITGA3 MIR25 TGFB3 PKP1 OGFR HSP90B1 ANO1 MGMT MDK HNF1B CDKN2B LYPD3 PTN PPARG CALD1 SEBOX PRL GADD45A ETV4 MVP PSG9 TERF1
DNAH8 MIR145 STOML2 GLB1 ADK RDX DDR2 STMN1 PTGES FGF8 VIP CCND2 FOLR2 GPI FBXW7 IL10 TOP2A BTC MUTYH XRCC6 VWF CXCR4 BAG1 DKKL1 RECK
MUC3A CHEK1 CCNA1 AQP3 NIPBL CPSF4 CLPTM1L MUC21 ILK WIF1 DIABLO AKT2 TMPRSS11E INHA USP22 TGM3 WNT1 CD5 PYGM MCRIP2 ANG STAT5A SOX9 SSTR3 CCN2
GNAS IGF2R HBEGF PCCA HDAC1 TJP1 MEN1 IL2RA CTAG2 EWSR1 CRNN RAD51 LGR5 PRKDC TNFRSF1A DSP DES CDC25A GSTM3 CDH3 RARS1 CD276 TTR PGRMC1 GALR1
EREG PKM DUSP6 CD40 MYOG TXNL4B PYGB KLRK1 KIT FOSL1 DKK3 PYGL XPA C1QBP CD74 LTO1 XAGE1B AXIN2 SERPINE1 PAK1 MC1R SLC5A7 EGR1 PRF1 CD80
RBP1 MAGEA4 SLC16A4 MICA DSG2 AKR1B10 DICER1 HMX2 MTDH CALR LDHA SGTA SLC17A5 FGFR4 MIR146A PTPRD SMO CXCR2 CYP2A6 ANXA4 SFRP2 FOXM1 ENO1 FGF3 GABARAP
G6PD MCAM RPSA DSC3 TAC1 GJA1 ABO S100A14 BPIFA1 GOT2 PTPN12 FLNA ROBO1 HSPD1 ERCC4 ZNF217 GSTM2 KLF4 YAP1 VDR AHR AURKB SPINK1 SSTR2 ZEB2
PRDX1 PPP2R1A IQGAP1 LY6K ADGRE5 OCLN LAMC2 SI CD83 ST14 TXNL1 NGFR VCL LGALS7B MIR221 SSTR4 RIOX2 HYAL2 MGAT5 ABCC1 GMNN REG4 TFPI2 SLC16A3 BIRC7
CRTC3 TLR4 GPX3 RALA NPS HIC1 NRP1 APAF1 SNAI2 CXCL1 CCND3 ITGB4 DECR1 NME3 KRT16 JAG1 SLPI ALDH1A1 CLEC2B ANXA10 WFDC2 LOXL2 CLEC10A PEBP1 KEAP1
PMS1 HSD17B1P1 CD151 CD2BP2 CRABP2 WNT2 NME1 TP73 NOTCH2 HK1 SMARCB1 HMGA1 AKR1C3 EEF1A1 VHL DNMT3A SMARCA4 MUC16 NOTCH4 MUC7 MAPK14 SALL4 KRT34 SP1 CARD17P
PER1 CLEC3A LCN2 IKZF3 SSTR1 DROSHA EIF5A2 TRIM29 NXN LIMK1 CD8B IRX1 MAPK8 IGFBP2 SERPINB6 KLF10 TIAM1 FAXDC2 NFE2L2 EPOR GSN MB SKOR2 NEU2 RCC1
CREB1 SCGB2A1 SLC52A3 PDGFB EPB41 VEGFD NDRG1 PTTG1 VCAN EDNRB ADA MMP12 IL4 ITGAV WEE1 DCN AMFR CDC73 TAPBP CYP1A2 ELANE SELE MCM5 TXN NT5E
LONP1 NR3C1 CD247 BUB1B RAB1A EIF5A GSK3B SFRP5 TYRO3 KLK15 SLC25A3 CHGB COL7A1 MAL PLAG1 KLF6 NOX5 MTAP AKAP12 MAP2 MACC1 TMEFF2 ITGB1 NOTCH2NLA GATA6
PHB1 ATP2A3 TRPC6 THY1 SAT1 GRPR HOXD10 CD163 SDC2 SFTPB CP SART1 ALKBH2 SFTPC MIR133B JPT1 NGF DELEC1 PLCG1 CDC6 S100A11 BMP4 AIFM1 RAB25 LZTS1
SLC10A3 NME4 MECOM TFG MMP26 MMP16 OR2AG1 GSR HLTF FOXA1 HGFAC LDHB MIR210 THBS2 GPR176 HK2 SMAD7 TSHR CASP7 CASP10 NID1 JAK2 PDGFRB ALCAM CTRL
MX1 SOX4 SNAI1 ST3GAL1 TRAF3 ANGPT2 MIF AGO2 KISS1 CEP55 FAT1 EPHB1 CSF3 LY6D PLA2G1B HNRNPA2B1 RPS6 TPX2 GPR87 UPK1B CTHRC1 CA2 CIP2A HMGB1 EFNA1
SFRP4 SHBG HDAC2 ING3 OPCML HPGD BMP2 ING5 IDO1 MT1G GATA4 CA1 ITGA9 YBX1 POLK CCKAR TCEA1 GOT1 PRCC IRX3 CCDC6 SCGB2A2 RSF1 PRC1 PGC
SLC5A5 CTDSPL MAGEC1 APPL1 NDUFC2 CHST14 UGT1A5 CALM1 EPHB4 EPHX1 CIMIP1 ETV6 MSMB RACK1 RRM2B MIR223 HOXC6 NAT2 H4C14 CD69 MIR192 IGF2BP3 CALM3 H4C13 LEP
CALM2 H4C16 ATF3 KLK6 UGT1A10 CTNND2 CYP2D7 ALOX12 MIR17 MIR137 C2orf68 PSMB4 CCL19 FAM168A CHKA AXL SPINT1 STX8 DNM2 MAP4 DEFB105B MYOD1 MIR222 WIPF2 CYP2D6
IL1RN EDNRA LRIG1 GDF15 IGFBP5 MAEA TPM1 PNMA2 KRT1 PLA2G2A ITGAM SULT2B1 BLOC1S4 GJB2 TLR9 CXCL5 DAB2 SERPINA1 UBE2H LORICRIN BCL2L11 DCK SKP1 SELP GHR
GLI2 CISH ENDOG PRLR NTM CD55 H4C3 H4C2 H4C1 H4C6 H4C5 H4C4 H4C12 H4C11 H4C9 H4C8 SERPINC1 UGT1A1 H4C15 PYY RRM2 TNFRSF6B UCK2 DEK PAOX
PIN1 NAT1 AMER1 MXI1 CA7 CDA CXCL10 DSG1 FOXA2 CRYZ CDKN1C S100A1 KLK10 GSTO1 MUC17 SGO1 POSTN IFNB1 JAK1 PTPA CKM MIR184 SSTR5 DKK1 NMT1
MAP2K1 CRIP1 PGF PLAAT4 FXYD5 FGF6 CLDN5 UGT1A8 CCL2 PPP3R1 TGM1 TEK CD99 GALR2 NACC1 UGT1A9 PKN1 SIRT1 HOXB7 SLC1A5 MAP1LC3B FUT3 CNTN2 IFITM1 PCSK7
GPRC5A CTLA4 ATP6V1C1 TACC1 MMAB TNFRSF10B MARK2 ERCC5 TES EPHB2 VCAM1 FAP CXCL9 ATR POU5F1 CTSH MMP25 MIR10B DLEC1 DPYSL5 SLC29A1 ING2 ALKBH1 CD58 EP300
ITGA5 OAT MAU2 RBP2 TPO UGT1A7 COPS5 EDN1 PFN2 ADAM9 ZNF35 SDF4 GHRH PKP3 MYEOV TSPAN18 UPK1A EPB41L3 CD19 UGT1A3 TIA1 CSF1R ASXL1 CYP2A13 DEFB1
ACTN4 NEDD9 PHF2 PI3 TSC2 DCUN1D1 ADAM28 CFLAR PINX1 CYP2B6 UGT1A4 FOXE1 PCYT1A SELENBP1 PRRC2A ING4 TK1 FLOT2 TRIM44 UBE2Q2 VASH1 LPO LIMA1 RPE CRH
LAMB3 ST6GAL1 UPP1 SH3GLB1 AKAP13 LAMP3 NDUFAB1 CFH IL18 FLG RHOB TMSB4X REL TYR GKN1 HNRNPC PLAT CD46 SERPINA5 CLDN2 CDH16 CDC20 ETV1 SETD1A CD40LG
GAGE1 CKB EDN2 CSN2 REG1A CAV2 LTA JAG2 PSMD10 HEATR6 FYN CCL21 NEK8 CD59 ATP2C1 CSE1L NUMB MPO LGALS4 UCK1 TWIST2 MIR32 LEF1 TFEB PAAF1
CMA1 AACS ELAVL3 ANXA8 SMARCA2 MGP DCLK1 ZMYND10 CD109 AMHR2 ADH4 TFAP2A NNMT LATS1 INHBA PA2G4 MTR TLR5 ALOX5 ABCC4 BMPR1A TRAF6 AK6 CXADR PTP4A3
HNRNPK PDLIM5 RAP1A SMTN ACE TRHDE CBX7 MIR191 GPS2 MIR183 MOCS2 THRB CA3 PRKN DCXR SLC45A2 POR PROX1 PGK1 MCC PAK2 SULT1E1 MAP2K4 FABP5 CD1C
BAD NONO RFC4 MMP19 ANPEP ASCL2 CYP3A4 HMOX1 TGFA CCNL1 CEACAM7 SERPIND1 CAPN1 NF1 PIGR PSMC6 SASH1 TUBB BCAR1 CTAGE1 EEF1B2 FXYD3 BAGE2 CDCP1 ARPP21
CFL1 CTSC EPHB3 KDM6A F7 SCRT1 ONECUT3 EPHA3 CENPF HAS3 MYH11 PODXL CXCR3 CCR5 IDH2 MAD2L1 HOXA11 ITGB6 HNRNPDL SEPTIN9 SPTA1 ZNF189 E2F4 MACROD1 RNGTT
NOTCH3 SCGB1D1 GAGE12I EPS8 ST6GALNAC1 PAX1 MRPL12 IRS1 NTRK3 EEF2 NDUFA13 UBE2C MIR217 CDK2AP1 IRF1 SERPINB2 TP53BP2 ALOX15B KLK1 KLK8 EMP1 NAGA SULT1A1 MIRLET7B SERPINH1
RARG KNG1 CA12 NECTIN1 FGF9 ARHGDIA F10 CBL SSNA1 HMBS PRDX5 CD63 PGK2 DLL1 EPM2A COXFA4L3 LGALS8 TRH NSD3 KAT5 NDRG2 MIR214 PTPN3 YWHAZ PPFIA1
AKAP9 ITGB3 PSPH TLR2 FOXN1 HLA-G RASSF5 NCR1 MIR363 MMP21 CELA1 IGFBP7 IL3 SPRR1B MIR26B NTRK1 PNMA6A GLS2 TUBA1A FRZB FBLN1 PHYH PDGFD MITF TENM1
BUB1 CD226 SAGE1 TIPARP ANGPT1 MAP3K8 DEFB4A BCAM ADAM12 CDK7 PTGES2 HHAT SAMM50 CDH5 NR3C2 MIR197 MCM4 HDGF HAS2 IDH3G MCM8 TXNRD1 PPT1 PER2 UCKL1
PRKCI NBPF8 AKR1C2 HLA-E CSK TSG101 PAX5 MAGEA8 ARHGDIB CXCR1 WDFY2 KLK4 DPP4 RPS6KB2 CCL20 CTSE LMAN1 SOCS3 HOXA1 IFT122 IDH3A FGF19 GLS PLIN2 FRMD6
PIN4 CCNH SACS EPHA7 NUCLEOLIN MAPK9 ECT2 BBC3 E2F3 KLK11 TPM4 BNIP3 CHST5 CEMIP XRCC2 SPHK1 LGR4 TPI1 LDOC1 CEACAM8 SERPINF2 AZGP1 ELF3 NDUFS3 PPIA
POLI BLCAP FST AQP5 RASAL1 MPIG6B CASP2 DLK1 CDAN1 ID4 GPS1 CYGB FERMT1 IRF6 BAG3 ARG1 ITGB8 FBN2 L1CAM YY1 NCOA2 NFIC APEH TYK2 CLU
GATA5 HNMT CGB7 F2RL1 INSR DDC KIF2A ID2 CGB5 LOXL4 TGFBI WASL AMPH DVL3 GPER1 RALB DIRAS3 TKTL1 ATG5 BMP7 IARS1 GAL NELFCD IDH3B AHSG
NFYA SELL GH1 BEST3 NID2 RREB1 ST3GAL4 HSPA9 S100A10 TEX30 CCR6 KRT23 MTUS1 RBMS1 VIL1 CACNA2D2 ATOH1 NRG1 TNFRSF1B TP53BP1 WNT11 SLC26A3 PDPK1 TIMP4 MTSS1
HOXA10 FEN1 NR1H4 GPX2 PRSS1 SPAM1 MCM3 HSF1 RXRA CSF1 TMSB10 TRIM28 SPINT2 MAP9 ADM LRIG2 PPP1R1B CHRNA4 VOPP1 BRAF DMBT1 CHST4 DCT MGAM CFD
DMKN TLK1 TLN1 REN CTSK CANX MICB PRB2 CHST3 NCOA1 GLYR1 PYCR1 PRRC2C SKI DLL4 UGT1A6 CGN RAC2 FUT2 FUT6 SPN CACNA1G DVL1 HOXB5 CACNA1B
HTATIP2 CENPH SLC6A7 CIB1 C19orf48P CGB3 POLR1H GPX7 CGB8 PER3 ADIPOR2 SSR3 PSMB10 AQP1 NYNRIN CSMD1 LARS1 ARHGEF1 MMP28 SPINK7 IFI16 CLDN15 LYN JAK3 WNT3A
TLR7 RAP1B LPAR1 CLDN10 MIR93 NF2 SUB1 CCR4 MAPT LRP1B KLK2 FLCN BCHE RALGDS SULF1 RNF34 CDH11 CSRP1 RUNX1 FGF12 CASP4 EIF4B AGER LGALS3BP NEUROD1
VEGFB NFAT5 CCDC68 TAGLN2 PTGES3 BANF2 CSTB MCM6 DCD HDAC3 CELA3B NFIX ROCK1 ZFYVE9 BLMH CCNG2 HSD3B1 LEPR FEV MARVELD2 NPPA FANCA CBS STOM HOXA9
NRP2 BCL2L2 FAT2 MRE11 GHRL HMGB3 RASSF3 SNCG GSTT2B ETV5 IVD SCG5 STC1 ROCK2 CCL23 MIA2 MAGEA10 OLFM4 NKX3-1 EFNB2 PDCD1LG2 NTSR1 RFC3 MRPS28 ADAM20
MCMBP CLVS2 LDHC C1orf116 ITGA4 XBP1 FURIN SOX15 ROCK1P1 POU5F1B IGF2BP1 TNFSF9 SLC39A6 SOX17 RCVRN TOP2B PRDX2 SUV39H2 ADAM8 MBD4 NFKB1 ETS2 LRIG3 IDH1 GCAT
TRADD BRDT SEMA3B HBB NOS3 MN1 COL1A2 HSD11B2 SH3GL2 MSI1 SP3 PFKM P4HB VSNL1 PSAT1 AP2M1 KLF5 COL4A1 THEM5 TFPI SDC4 ACTA1 DAPK3 FOXO1 BRMS1
CLDN6 HOXD9 PRAME DAXX BRMS1L RFC2 GFRA1 NR1I2 ENDOU MAD2L1P1 HEY1 IL7R MAGED4B MAGED4 HMGN5 SLC46A1 OXA1L AGR3 ADAM17 ADCY2 AHCTF1 CIB4 RNASE6 HSPH1 POLR2H
PHTF2 CWC22 CLDN11 POU3F3 PIGF BCL10 SHANK2 KDM1A CHPF ADRB2 PLIN3 CTSG TP53INP1 ADIPOR1 TBP ACRBP TLR3 MAPK1 RFC5 FRY CDH20 RARRES1 ADH7 PDIA2 ZNF444
ID3 FLOT1 MDM4 CDIPT ENTPD5 PPARA GSS STAT5B TNK2 UTF1 LPAR5 DGCR8 HDC ANXA13 SH3BP5 IGFBP1 KPNA2 SULF2 HSPB1 LRRC3B TTK CRABP1 ALDH3A1 PRKD3 PPM1D
GRB2 APOA1 MIR19A HELLS PMEPA1 CRYAB MTA3 TOX4 SEMA4A DYNC1I2 PRSS3 EPHA1 PLK4 RNF43 CCN4 BMP6 AMY2A ZNF510 GART ZNF473 NFXL1 FBXW9 ASCC1 SFXN3 CCSER1
JUND ASB6 CASP6 KAT2B DDIT3 ZXDC SSX4 NR4A2 SSX4B SYNE1 PRP4K ARHGEF4 NMT2 FOXP2 RNASE1 RAG2 CIAPIN1 CCL22 RNF24 MME PROS2P GSAP MT3 IL13 MAN1A1
GREM1 TEF HSP90AB1 PABPC1 BYSL SOX1 CREB3L4 CHEK2 TDG SLCO1B3 KIF14 NOCT EPC2 SEL1L FGF10 SPAG9 HOXC9 HOXA13 MIR10A SLC3A2 PAEP MYOF FOXN3 SHMT1 YARS1
IHH AP1M2 A4GNT NLRP8 ACTR2 FANCD2 TSPAN1 ITGB7 GNB1L SRP72 IL4R SEMG2 TMCC2 RBM5 KLK14 GSTO2 MAP2K6 DIXDC1 ANLN GLO1 MZF1 SPRR1A CYS1 RPL35 MAGEA12
HYAL1 RBPJ SIK1 DDIT4 C8orf33 PREP TDRD12 ADAM5 GAL3ST2 MRPS27 DNAI4 RNF141 RNF145 AMIGO3 FLACC1 NCCRP1 RAPGEFL1 TASOR2 PRSS36 OR4C6 SRSF8 MIR1244-1 CEBPB VANGL1 UBIAD1
TP53AIP1 P4HA2 RARA PTK6 SATB2 STEAP1 COX8C FSHR CST4 TCF4 UBE2S BAG4 MYL6 OAZ1 CORIN HLA-DRB1 MLN SPRR2D BIN2 GIT1 BGLAP RBL2 THBS4 PNMA1 FTHL17
NEUROG1 C3orf18 CYP2J2 SLC16A11 HMMR PHGDH CCNY CRK NPRL2 RPL15 KRT33A HOXA2 SETD2 HOPX EGLN3 RAD51C MIR148B ITIH3 GRHL3 RAE1 ZNF582 PML MLH3 SMYD3 AMY1C
AMY1A AMY1B TRIM24 MAP4K5 FUS KCP SIX1 WASHC4 CHRNA5 ATP7B TGM2 MALL GGN EN1 LATS2 ISG15 CAND2 ENGASE CABLES1 HOXB9 AMD1 AKR1C1 MAP7 DDX39A UPK3B
GNAI2 CIB2 NPY MIRLET7D PRKAR1A PRKD1 CYP19A1 XPO5 TIE1 STK4 DEFA5 MST1R PTRH2 GALNT3 HPN ERAS FUT8 IL17C DEGS2 SERTAD1 FAF1 FPGS MUCL1 SLC5A8 HHIP
TKT TPR ST6GALNAC2 XAF1 MMD PRDX6 FXYD1 RTN4R PIAS3 ATP7A LIG3 SIRT3 CELSR3 SPDEF LRPAP1 FUT7 ADGRG4 LIFR SF3B1 ITGA11 MIRLET7A3 NDST1 MYBL2 PTPRG CHCHD7
SCTR MRC1 MAP1LC3C PTPN13 EPO OPRM1 GBP1 MSX2 GJB1 OCIAD2 MMUT SMARCA5 BIK LMX1A RTN4IP1 MIRLET7C HSPA5 MYCT1 RAP1GAP IL17A MBIP SATB1 CCAR2 MIR96 HSPE1
CXCL13 PIK3C2B COL14A1 VPS11 TEP1 CACNG8 SMARCC2 MON1A CKMT1A RPL7A PLEKHM3 FANCF GRAP2 GSTT2 KDM4A TPH1 SLCO2A1 PPBP HNF1A STYK1 BHLHE40 POU6F1 PEBP4 DCTD FBXO5
ABCC2 PKLR TMPRSS15 MTA2 PF4 HAS1 NFKB2 FETUB PROCR GPANK1 TSPYL5 CYB5A TNFRSF10A TTF1 HGS CD209 ADAM10 ACKR1 STS TCHH IBSP CTNNA3 TFDP2 RPS6KA5 NTRK2
FDFT1 BARD1 GNRHR HECA SOX6 AICDA PLA2G10 HEPACAM DHDH KDM4C CTNNA1 DNASE2 PTPRR CR1 S100A7P3 LPXN RNH1 RBMS3 REV3L TJP2 ACIN1 AMBP BGN BAG6 CEACAM3
PDZD4 CAGE1 VILL WNT10A CASP14 ZBTB8A TRIM23 TRPV1 MTBP NFIA PROS1 ANKRD28 GZMM CCT5 AQP8 TRIM33 LAPTM4B GRIK4 SCG2 CLEC3B BCL6 NCOA3 ANP32D ZNF160 CSPG5
RNASEL HOXB2 CPSF7 CKMT1B MUC15 MARCKS FOXP1 SULT2A1 FJX1 SLC45A3 ESRRA CAMKV MIR98 MMP15 RPLP0 KLRC1 PLK2 KCNAB2 TRPV2 AVEN SYMPK MED19 SUV39H1 PIM3 DENND2B
WNT10B PLOD2 PARD6A EIF6 IGFBP6 LTA4H CILK1 NPM1 IGHG2 TRAF4 SLC10A2 LEFTY1 PRR13 CDH22 ARAF MIR107 MYBPH MCL1 HCK SLC28A1 CAPG E2F1 B3GALT1 HIF3A ITGAL
MIR27B TRPC1 RPL5 ATG9A SOCS2 ARID2 NAE1 TCN1 PLXNA1 NAA35 RAB30 LTBR SEMA5A ARHGAP35 CCR2 G6PC1 TUB SLC22A16 CCL25 CBARP WT1-AS CHRDL2 ANXA8L1 CA5BP1 XPO7
MID1 CDC42SE2 CDCA7 STARD3 OTOA SPA17 PGAP3 COL4A5 CD207 TRAK1 IGSF3 FRRS1L JCAD EPB41L1 NIM1K SLCO4A1 UNC45A PARP16 ABCF2 TMEM207 LIMS2 NEU3 SBK1 DACH2 ITGB5
LIMS3 DLC1 SKIL TCAP NEU4 BST1 XPOT NAGK SAMD4B RGCC MCCC1 PEX2 CR2 GADD45GIP1 LRRN4 FNTA EDA2R SPOCK2 SERPINB5 NOM1 PRKCD FXR1 TLE1 CAPN9 NDC80
CCT2 TAF1L SPON2 YWHAB PANX2 MYO5A OR51E1 RANBP1 NOP2 RASSF6 BACH1 ACVR1C ASL PCBP1 RNPS1 HOXB8 DOCK4 ZP2 MBD2 ZRANB2 ADAT2 PISD SS18 RELCH TMEM98
CREB3L1 SLC4A1AP PDGFA ZNF263 REG3A SLC25A1 DIO1 CPN1 INF2 ANKK1 MAPK6 PERP ERV3-1 LUZP4 WWTR1 EIF4G1 CA6 TRIM27 SYNJ2BP FNDC3B AVPR1A ZBTB17 PCSK6 DLGAP5 CHD4
KLF7 ZNHIT2 ATP1A2 GYS1 MRPS22 PPP1R13B TRIM47 ARHGAP32 RAB33A CEL PROK1 FKBP10 ASPA WNT2B LCN1 SKA1 NR4A3 EFEMP2 AKNA KRT6B PDCD5 HAGH RNF7 TMC1 DUSP3
CITED2 RTP2 RHAG GLDN NOXO1 ACAP1 TPCN1 CTNNBL1 WNT8B TRIM25 KCNMB3 ARHGEF18 UPF1 RAB26 SPEN CHST2 NAA15 CFAP251 LPIN1 PSME3 PASK PCSK2 KIAA1217 NTHL1 HYAL3
SPATA13 FBXO11 SLC18A1 CDR2L ABCC10 HTRA3 PCBD1 RBM15 FBXO8 ENO3 MPLKIP PSG8 MPZL2 SECTM1 KRTAP11-1 OSGEP RPP40 PNLIP DACT3 STK10 FLRT3 ZSCAN1 DCPS RER1 ANXA3
RETREG1 UNG TNXB ZIC3 SPOCK1 PTPRB DNASE1L3 LIN7A ZFHX3 ABCA3 SEMA3F PTPRE SLC29A2 FCRL3 PIR ZFP42 TCIM FCAR HDLBP SLC2A3 LEMD1 PRKCSH SSX1 TAF8 ITGA1
TRPC7 CCNB3 ANKRD6 CYP4B1 RBBP4 CAVIN3 SDCBP INSM1 MPPED2 PBX1 PGM1 CCN5 CHD6 CABP4 EGFL7 DNMT3L IGLV5-52 NMB SV2B HTN3 ABL2 PLA2G2D DCLK3 NECTIN2 PADI4
LIF SLC25A18 NKX2-3 POMP DACT1 NLRP10 TUBA1B SERPINA10 SOX11 TATDN2 DMAC1 SDHA IL1R1 BAGE3 GH2 POLL TUBB4B ST18 BID DIRAS1 TCF21 COL6A3 SYF2 METTL21A NFU1
ZNF254 PKP4 GNG7 NUMA1 SERP1 MRPL11 CARD6 SLC31A1 NDUFAF2 LYPD1 ADGRV1 RRAS2 TRAF1 ULK1 CBLIF SENP5 BRINP2 NR2F6 BDH1 CNIH1 CRADD UNC5CL UBE2T PAF1 GNPDA1
FLI1 TNRC6C SCEL OR6X1 BCL9 MRO NOL4 LIPI NLRP9 CARNS1 ZNF18 PYCR2 PYCR3 NUP37 CTSV SERPINB13 CDC34 EVX2 PNRC1 IGBP1 RIPK1 PDIA3 IFIT1 FCER2 MFHAS1
ECRG4 RORA CASK TOPAZ1 GCLM NADK SRL CTSO IFIT2 CT45A1 ZKSCAN1 SLC4A4 SERPINB12 OSCAR MKKS MRC2 FGD5 C16orf89 PTX4 SAXO1 PIK3CG RPL18A PEDS1-UBE2V1 PEDS1 MRPL21
FZD1 AVPR1B VGF IL19 TMED4 YIF1A PLCH1 UBE2M STARD7 TMPRSS11A CFAP410 CKAP2L FANCE MAP3K3 FCGR2B C1orf174 RASD1 TRBC2 RNF121 PLGRKT ZNF212 RACGAP1 DYRK2 MYO18A AURKC
USF3 AKAP17A LIMD1 OCA2 GNE KRT76 COPS6 DDX54 FBXO2 ICMT CERS1 DUS2 PODN UNC13C ANKRA2 HOXC8 ETV3 FAU CPEB4 MYOT ARHGAP21 SLC35E3 FAT4 CSMD3 CUL5
TMPRSS9 CACNA2D3 AGPAT1 RBM38 LTBP4 RPS27 IL6R CCDC102B PMAIP1 APRT LXN RIPK3 OPLAH THEM4 UBAC2 TNFSF13 DNAJC9 DMRT3 TMEM115 RGMB RYK AMIGO1 PRSS58 FANCC CTCFL
RNF130 WFDC5 NLRP2 PARK7 SLC18A2 HSD17B12 DSPP CXCL11 CCNC TAFAZZIN BPIFB2 DPAGT1 PXDN SLC2A13 ME3 MT1E RAB5IF ESPL1 CGGBP1 MCPH1 CUTA ALDH1L1 HIPK2 MAML1 KCNH5
THSD1 KIF1A RPS19 HOXC5 IRX4 CLEC4C KPNB1 TRPM5 ADD2 SPRR2A NLE1 IFI44 SPRY4 PALB2 H1-5 UBE2F SLIT3 CCL4L2 EFR3A PROC TGIF1 GORASP1 PNN NRG2 CTTNBP2NL
SPSB3 FAM135B FOXF1 SAP30 CKS2 RNF14 HAPLN1 CCL4L1 ADAM19 JPH4 CDK5R1 ADH1A ARMCX1 RBM41 NEIL1 MAN1A2 WDCP RPA1 GINS3 ABHD11 CADM4 FLNB STOML1 TRIB1 CORO2A
AFAP1 EVA1A BBS2 BRD8 DND1 TRAPPC10 LIG4 ZNF396 RAD1 GBP6 INTS1 S100A3 MAPK10 SMURF2 HOXC12 FES CDKN3 PEX1 VPS35L GFI1 MEGF6 TSPAN8 LY75 FGFRL1 C17orf75
PARG KCNG3 STIP1 TACC3 MANF OR2T33 PTPRCAP G3BP1 EP400 PLCL2 LRRN1 ECM1 COPS8 USP37 TBXAS1 NXF2B NXF2 TMED5 MAP2K3 GAS1 CAMKK1 FBXO42 DOCK10 PIAS1 PIK3AP1
QPCT PCDH10 ADCY6 TMEM45B MIPEP E2F5 BARHL2 ATF5 ACTR1A MS4A3 SEC11A ELF2 ACSL5 PGRMC2 YPEL3 MPDU1 HPX VSIR FBLN5 DHRS4 RGS1 LMTK2 CLPTM1 NKX2-2 POLB
HSD17B8 EFNB3 EMP3 LHX6 MBD1 KRT81 NSF ADGRL1 CST7 SFTPA1 NPTN DDX53 IGLV9-49 LETM2 VPS50 EIF4A2 ATF1 SYCP2 DNA2 RNF32 CAND1 GCC1 PTCH2 CHRNA3 HOXD11
SDHB RBM28 TOM1L1 CD1A SLFN11 HOXC4 THSD7B TRIM46 ELMO2 PDSS1 RSRC2 SNRPB CLEC1B ZNF195 PRTFDC1 SOX10 PLCD1 TRGC2 ALDH1A3 CCL27 MAP3K21 DEPDC1 TBCE P2RX3 RFC1
ATRN TNXA PGAM1 RECQL BCAN SH2D1A HES7 MARCHF2 XRCC5 C18orf54 MKRN1 PRRX2 GATAD2B RSPO2 STAG2 TKFC EYA2 LGTN PRKD2 MFSD1 INSC MAP4K1 SMURF1 TAF1 ACP6
ADPRH DPP9 CDK10 LRRC26 LMO3 IGLV2-14 PDS5B DLG3 SLC26A4 GOSR1 TRIM62 KSR2 PLSCR3 PPP5C KERA ANXA7 TCEAL1 IL6ST PPCS KCNF1 GTF2H3 NUPR1 EHF SPHKAP EEF1A1P6
PIF1 TMEM245 MIR186 NDUFS7 PARD3 COP1 VGLL4 PRUNE1 DOCK5 HRK DGKA ARHGEF10 SNIP1 ALS2CL ECE1 FAT3 GPHRB GPHRA DOCK2 OVCA2 STIL NNAT GADD45G FOXG1 LPA
ARHGEF16 SLC34A2 RIC1 PLA2G2F PPP2CB

Gene list: carcinoma
A type of malignant cancer that arises from epithelial cells tending to infiltrate the surrounding tissues and give rise to metastases. (Experimental Factor Ontology, EFO_0000313)
